microRNA set: Encephalomyelitis autoimmune experimental
Species: Homo sapiens
Database: miEAA, MNDR precursor

microRNAs (412):
hsa-let-7b hsa-let-7c hsa-let-7d hsa-let-7e hsa-let-7g hsa-let-7i hsa-mir-100 hsa-mir-106a hsa-mir-106b hsa-mir-107 hsa-mir-10a hsa-mir-10b hsa-mir-1179 hsa-mir-1180 hsa-mir-1181 hsa-mir-1183 hsa-mir-1202 hsa-mir-1207 hsa-mir-122 hsa-mir-1224 hsa-mir-1227 hsa-mir-1228 hsa-mir-1229 hsa-mir-1231 hsa-mir-1234
hsa-mir-1236 hsa-mir-1245a hsa-mir-1245b hsa-mir-1246 hsa-mir-1247 hsa-mir-1249 hsa-mir-1256 hsa-mir-1258 hsa-mir-125a hsa-mir-126 hsa-mir-1260a hsa-mir-1266 hsa-mir-127 hsa-mir-1271 hsa-mir-1273c hsa-mir-1275 hsa-mir-1286 hsa-mir-1287 hsa-mir-1290 hsa-mir-1293 hsa-mir-1296 hsa-mir-1297 hsa-mir-1299 hsa-mir-1301 hsa-mir-1303
hsa-mir-1305 hsa-mir-130a hsa-mir-130b hsa-mir-132 hsa-mir-1322 hsa-mir-1323 hsa-mir-133b hsa-mir-134 hsa-mir-135b hsa-mir-136 hsa-mir-139 hsa-mir-140 hsa-mir-141 hsa-mir-142 hsa-mir-143 hsa-mir-144 hsa-mir-145 hsa-mir-1469 hsa-mir-146a hsa-mir-146b hsa-mir-1471 hsa-mir-147a hsa-mir-147b hsa-mir-148a hsa-mir-148b
hsa-mir-149 hsa-mir-150 hsa-mir-151a hsa-mir-151b hsa-mir-152 hsa-mir-154 hsa-mir-155 hsa-mir-15a hsa-mir-15b hsa-mir-17 hsa-mir-181c hsa-mir-181d hsa-mir-182 hsa-mir-1827 hsa-mir-183 hsa-mir-185 hsa-mir-186 hsa-mir-187 hsa-mir-188 hsa-mir-18a hsa-mir-18b hsa-mir-1909 hsa-mir-190a hsa-mir-190b hsa-mir-191
hsa-mir-1915 hsa-mir-192 hsa-mir-193a hsa-mir-193b hsa-mir-195 hsa-mir-196b hsa-mir-197 hsa-mir-198 hsa-mir-199b hsa-mir-19a hsa-mir-200a hsa-mir-200b hsa-mir-200c hsa-mir-202 hsa-mir-204 hsa-mir-205 hsa-mir-208a hsa-mir-208b hsa-mir-20a hsa-mir-20b hsa-mir-21 hsa-mir-210 hsa-mir-211 hsa-mir-2110 hsa-mir-212
hsa-mir-214 hsa-mir-215 hsa-mir-216a hsa-mir-216b hsa-mir-217 hsa-mir-22 hsa-mir-221 hsa-mir-222 hsa-mir-223 hsa-mir-224 hsa-mir-2355 hsa-mir-23a hsa-mir-23b hsa-mir-25 hsa-mir-26b hsa-mir-27a hsa-mir-27b hsa-mir-28 hsa-mir-2861 hsa-mir-296 hsa-mir-297 hsa-mir-298 hsa-mir-299 hsa-mir-29a hsa-mir-29c
hsa-mir-300 hsa-mir-301a hsa-mir-301b hsa-mir-302a hsa-mir-302b hsa-mir-302c hsa-mir-302d hsa-mir-302e hsa-mir-302f hsa-mir-30a hsa-mir-30b hsa-mir-30d hsa-mir-30e hsa-mir-31 hsa-mir-3148 hsa-mir-3151 hsa-mir-3163 hsa-mir-3186 hsa-mir-3196 hsa-mir-32 hsa-mir-320a hsa-mir-320e hsa-mir-323a hsa-mir-323b hsa-mir-324
hsa-mir-325 hsa-mir-326 hsa-mir-328 hsa-mir-330 hsa-mir-331 hsa-mir-335 hsa-mir-337 hsa-mir-338 hsa-mir-339 hsa-mir-33a hsa-mir-33b hsa-mir-340 hsa-mir-342 hsa-mir-345 hsa-mir-346 hsa-mir-34a hsa-mir-34b hsa-mir-34c hsa-mir-361 hsa-mir-362 hsa-mir-363 hsa-mir-365a hsa-mir-365b hsa-mir-367 hsa-mir-369
hsa-mir-370 hsa-mir-371a hsa-mir-372 hsa-mir-373 hsa-mir-374a hsa-mir-374b hsa-mir-375 hsa-mir-376b hsa-mir-376c hsa-mir-377 hsa-mir-378a hsa-mir-378b hsa-mir-378c hsa-mir-378e hsa-mir-378f hsa-mir-378g hsa-mir-378h hsa-mir-378i hsa-mir-379 hsa-mir-381 hsa-mir-382 hsa-mir-383 hsa-mir-384 hsa-mir-3940 hsa-mir-409
hsa-mir-410 hsa-mir-411 hsa-mir-421 hsa-mir-422a hsa-mir-423 hsa-mir-424 hsa-mir-425 hsa-mir-4257 hsa-mir-429 hsa-mir-4306 hsa-mir-431 hsa-mir-432 hsa-mir-433 hsa-mir-448 hsa-mir-449a hsa-mir-449b hsa-mir-449c hsa-mir-450b hsa-mir-451a hsa-mir-451b hsa-mir-452 hsa-mir-454 hsa-mir-455 hsa-mir-483 hsa-mir-484
hsa-mir-485 hsa-mir-487a hsa-mir-487b hsa-mir-488 hsa-mir-489 hsa-mir-490 hsa-mir-491 hsa-mir-492 hsa-mir-493 hsa-mir-494 hsa-mir-495 hsa-mir-497 hsa-mir-498 hsa-mir-499a hsa-mir-499b hsa-mir-500a hsa-mir-500b hsa-mir-501 hsa-mir-502 hsa-mir-503 hsa-mir-504 hsa-mir-505 hsa-mir-506 hsa-mir-507 hsa-mir-508
hsa-mir-510 hsa-mir-511 hsa-mir-513b hsa-mir-513c hsa-mir-517a hsa-mir-517c hsa-mir-518b hsa-mir-518c hsa-mir-518e hsa-mir-518f hsa-mir-519b hsa-mir-519c hsa-mir-519d hsa-mir-519e hsa-mir-520a hsa-mir-520b hsa-mir-520c hsa-mir-520d hsa-mir-520e hsa-mir-520f hsa-mir-520g hsa-mir-520h hsa-mir-522 hsa-mir-523 hsa-mir-524
hsa-mir-525 hsa-mir-526b hsa-mir-527 hsa-mir-532 hsa-mir-539 hsa-mir-542 hsa-mir-544a hsa-mir-544b hsa-mir-545 hsa-mir-548b hsa-mir-548c hsa-mir-551a hsa-mir-552 hsa-mir-557 hsa-mir-561 hsa-mir-564 hsa-mir-567 hsa-mir-569 hsa-mir-570 hsa-mir-571 hsa-mir-572 hsa-mir-574 hsa-mir-575 hsa-mir-577 hsa-mir-582
hsa-mir-583 hsa-mir-584 hsa-mir-589 hsa-mir-590 hsa-mir-591 hsa-mir-592 hsa-mir-593 hsa-mir-595 hsa-mir-596 hsa-mir-598 hsa-mir-599 hsa-mir-600 hsa-mir-601 hsa-mir-602 hsa-mir-603 hsa-mir-605 hsa-mir-608 hsa-mir-610 hsa-mir-611 hsa-mir-612 hsa-mir-614 hsa-mir-615 hsa-mir-616 hsa-mir-617 hsa-mir-619
hsa-mir-621 hsa-mir-622 hsa-mir-624 hsa-mir-625 hsa-mir-627 hsa-mir-628 hsa-mir-629 hsa-mir-630 hsa-mir-632 hsa-mir-633 hsa-mir-635 hsa-mir-636 hsa-mir-637 hsa-mir-638 hsa-mir-640 hsa-mir-641 hsa-mir-642a hsa-mir-642b hsa-mir-646 hsa-mir-647 hsa-mir-648 hsa-mir-650 hsa-mir-652 hsa-mir-654 hsa-mir-655
hsa-mir-657 hsa-mir-658 hsa-mir-659 hsa-mir-660 hsa-mir-661 hsa-mir-662 hsa-mir-663a hsa-mir-663b hsa-mir-668 hsa-mir-671 hsa-mir-675 hsa-mir-708 hsa-mir-711 hsa-mir-718 hsa-mir-744 hsa-mir-758 hsa-mir-760 hsa-mir-765 hsa-mir-766 hsa-mir-767 hsa-mir-769 hsa-mir-873 hsa-mir-874 hsa-mir-885 hsa-mir-922
hsa-mir-92b hsa-mir-93 hsa-mir-933 hsa-mir-935 hsa-mir-938 hsa-mir-942 hsa-mir-944 hsa-mir-95 hsa-mir-96 hsa-mir-98 hsa-mir-99a hsa-mir-99b
